Organism: Homo sapiens
Source: Harmonizome dataset Pathway Commons Protein-Protein Interactions
Set type: interacting protein
Association: protein-protein associations from low-throughput or high-throughput protein-protein interaction data
Measurement: association by data aggregation

Genes (17):
- CCDC90B (coiled-coil domain containing 90B)
- CCNB1 (cyclin B1)
- CTTN (cortactin)
- EEF1A1 (eukaryotic translation elongation factor 1 alpha 1)
- ELP1 (elongator acetyltransferase complex subunit 1)
- IMMT (inner membrane mitochondrial protein)
- OXCT1 (3-oxoacid CoA-transferase 1)
- PCMT1 (protein-L-isoaspartate (D-aspartate) O-methyltransferase)
- PLAUR (plasminogen activator, urokinase receptor)
- RBM12 (RNA binding motif protein 12)
- SH3BGRL (SH3 domain binding glutamate rich protein like)
- SUCLG2 (succinate-CoA ligase GDP-forming subunit beta)
- SUMO2 (small ubiquitin like modifier 2)
- UBC (ubiquitin C)
- UBXN7 (UBX domain protein 7)
- UQCRFS1 (ubiquinol-cytochrome c reductase, Rieske iron-sulfur polypeptide 1)
- VCL (vinculin)

Gene list: SDHAF2
succinate dehydrogenase complex assembly factor 2. This gene encodes a mitochondrial protein needed for the flavination of a succinate dehydrogenase complex subunit required for activity of the complex. Mutations in this gene are associated with paraganglioma.[provided by RefSeq, Jul 2010] (NCBI Entrez Gene Database, 54949)
Link: http://www.ncbi.nlm.nih.gov/gene/54949
